microRNA set: UGGAAGC
Species: Homo sapiens
Database: miEAA, miRBase Seed family mature

microRNAs (1):
- hsa-miR-6079
